# spliceosome-depend formation of circular RNA

Organism: Sus scrofa
Source: Gene Ontology annotations
Aspect: biological process
Evidence codes: IEA electronic annotation; ISS sequence or structural similarity

Formation of circular RNAs (circRNAs) by back-splicing circularization of pre-mRNAs in a spliceosome-dependent process.

Genes annotated directly (4):
- RBM20 (RNA binding motif protein 20): involved in, IEA
- ILF3 (interleukin enhancer binding factor 3): involved in, IEA
- QKI (QKI, KH domain containing RNA binding): involved in, IEA; ISS
- ZC3H14 (zinc finger CCCH-type containing 14): involved in, IEA

Identifier: GO:0160091
Parent terms: is a mRNA splicing, via spliceosome
